benzoate-CoA ligase activity
Rattus norvegicus, Gene Ontology annotations

Catalysis of the reaction: ATP + benzoate + CoA = AMP + benzoyl-CoA + diphosphate.

Identifier: GO:0018858
Parent terms: is a CoA-ligase activity
Aspect: molecular function
Evidence codes: IEA electronic annotation; ISO sequence orthology; ISS sequence or structural similarity

Genes annotated directly (2):
- Acsm2 (acyl-CoA synthetase medium-chain family member 2): enables, IEA; ISS
- Acsm1 (acyl-CoA synthetase medium-chain family member 1): enables, ISO
